Organism: Homo sapiens
Source: Enrichr library HuBMAP ASCTplusB augmented 2022
Set type: marker genes of a cell type
Resource: https://hubmapconsortium.github.io/ccf-asct-reporter/

Genes (107):
AC005008.3 AC005777.3 AC073464.4 AC084290.2 AC092421.1 AC092642.1 AC104389.1 AF165138.7 AKAP6 ANGPTL3 APOOP2 ATP5F1AP4 BMP15 BPIFB3 BSPH1 C7orf33 CA10 CABP2 CABP5 CNN2P10 CNN2P8 CRYGA CTB-118P15.3 CTB-60E11.12 CTD-2651C21.3
CTXN3 DUXAP6 EIF4E1B ELSPBP1 FMO10P FMO11P GABRG1 GABRR3 GFAP GJA10 GNAT1 GNAT2 GNB3 GNGT2 GRK1 GSC2 GUCA1A GUCA1C HNRNPDP2 IFNL2 IMPG2 KCNV2 LACRT LACTBL1 LGSN
LRIT1 LRRC30 MMD2 MRPS18BP1 MYH4 NPVF NT5C1A OPN1LW OPN1MW OPN1MW2 OPN1MW3 OPN1SW OR4A11P OR4A12P OR4A16 OR5B10P OR5H2 PDC PDE6H POLR3KP1 PSKH2 RAX2 RBP3 RCVRN RD3
RD3L RHOT1P3 RP1-229K20.5 RP11-107E21.1 RP11-118G23.4 RP11-174C7.3 RP11-21I4.2 RP11-318K12.1 RP11-372E1.7 RP11-379K17.2 RP11-401G5.1 RP11-408A13.2 RP11-616L12.4 RP11-748L13.7 RP11-799D4.1 RP11-861L17.2 RP3-406A7.5 RP4-551E13.2 RPL5P21 RS1 SLC32A1 TEX47 TMEM114 TMEM244 TRAJ14
TRAJ43 TRAJ44 TRGJP1 TUBAP4 USH2A VSX1 VTA1P2

Gene list: Retinal Cone cell - Eye
